# malonyl-CoA methyltransferase activity

Organism: Pseudomonas aeruginosa PAO1
Source: Gene Ontology annotations
Aspect: molecular function
Evidence codes: IEA electronic annotation

Catalysis of the reaction: S-adenosyl-L-methionine + a malonyl-[acp] = S-adenosyl-L-homocysteine + a malonyl-[acp] methyl ester.

Genes annotated directly (1):
- PA0503 (biotin synthesis protein BioC): enables, IEA

Identifier: GO:0102130
Parent terms: is a methyltransferase activity
